Organism: Homo sapiens
Source: Harmonizome dataset PFOCR Pathway Figure Associations 2023
Set type: pathway

Genes (26):
CECR2, SLC35A5, LPIN3, FGF2, XPNPEP2, TGFB1, RSF1, MRTO4, PPARA, TSKU, SLC35A1, HNF4A, CRY1, ZNHIT6, SPAST, CPN1, BUD31, NOC3L, KNG1, MPRIP, RUVBL2, FAM110B, MAP3K3, DHX8, WRNIP1,
PRICKLE4

Gene list: PMC2811176__F2
Cytosine Methylation Dysregulation in Neonates Following Intrauterine Growth Restriction (Pathway Figure Optical Character Recognition, )
Study: PMC2811176
Link: https://pfocr.wikipathways.org/figures/PMC2811176__F2.html
